Organism: Candidozyma auris
Source: Gene Ontology annotations
Aspect: biological process
Evidence codes: IEA electronic annotation

Genes annotated directly (2):
- B9J08_001868: acts upstream of or within, IEA
- B9J08_003424: acts upstream of or within, IEA

Further genes annotated to more specific terms (8):
- B9J08_000417
- B9J08_001636
- B9J08_002487
- B9J08_002829
- B9J08_004757
- B9J08_004955
- CNA1
- RHO1 (Rho family GTPase RHO1)

GO term: positive regulation of mitotic cytokinesis
Any process that activates or increases the frequency, rate or extent of mitotic cytokinesis.
Identifier: GO:1903490
Synonyms: positive regulation of cytokinesis after mitosis; up regulation of cytokinesis after mitosis; up regulation of mitotic cytokinesis; up-regulation of cytokinesis after mitosis; up-regulation of mitotic cytokinesis; upregulation of cytokinesis after mitosis
Parent terms: is a positive regulation of cytokinesis; is a regulation of mitotic cytokinesis
Regulates: positively regulates mitotic cytokinesis
Child terms with annotated genes: positive regulation of mitotic cytokinetic process (9)
